# Atg1/ULK1 kinase complex

Organism: Danio rerio
Source: Gene Ontology annotations
Aspect: cellular component
Evidence codes: IBA biological aspect of ancestor; IEA electronic annotation; ISS sequence or structural similarity

A protein complex consisting of Atg1 (or Atg1 homologs e.g. ULK1, ULK2 in mammals) and Atg13 along with other proteins that regulate its function (e.g. Atg17 in yeast or RB1CC1(FIP200) in mammals). This complex has serine/threonine protein kinase activity and is involved in autophagosome formation.

Genes annotated directly (4):
- rb1cc1 (RB1-inducible coiled-coil 1): part of, IEA
- atg101 (autophagy related 101): part of, IBA
- smcr8b (Smith-Magenis syndrome chromosome region, candidate 8b): colocalizes with, ISS
- atg13 (ATG13 autophagy related 13 homolog (S. cerevisiae)): part of, IEA; IBA

Identifier: GO:1990316
Synonyms: ATG1 kinase complex; ATG1-ATG13 complex; ATG1/ULK1 signaling complex; Atg1p signalling complex; autophagy-initiation complex; ULK complex
Parent terms: is a serine/threonine protein kinase complex; part of cytoplasm
